Organism: Homo sapiens
Source: ChEA3 tissue library, colon
Content: genes co-expressed with the factor in samples of this tissue

Co-expressed genes (300):
BBS12, ATP10B, APAF1, SLC67A2, VPS26C, TMEM17, CBR4, AXDND1, EHF, PEX2, CTD-2192J16.20, LNX2, KRCC1, USF3, PPARG, ACER3, CHP1, MARVELD2, PDHX, GAREM1, RUNDC1, SLC25A24, NUDT18, RIMKLA, SYN3,
FDXACB1, EPB41L4B, FBXO4, ZNF252P, FNBP1L, PYROXD1, MYO1E, SEPSECS, ZNF570, PRELID2, IFNK, MTUS1, DNAJC16, IBTK, SPMAP2L, FNIP2, AK7, RP11-474D14.2, SDR42E1, CYP20A1, HEBP2, CERT1, PIGX, DSG2, PSEN1,
CTNND1, SP1, SH3BGRL2, WSB2, ATP1B1, PTPN3, MMUT, FAR2P3, ZDHHC23, PAFAH2, LANCL3, SMARCAL1, PPP1R3G, B3GALT1, RNF144A, NHEJ1, EIF4BP9, KIAA0232, COQ7, HNRNPKP4, SLC35G5, PIGV, EPCAM, SDAD1P1, SLC30A9,
TMEM239, PANK3, ARHGAP21, EFL1, DHX32, ARFGEF1, PBOV1, ATP8B1, SPPL2A, SPRING1, TLCD4, KHDRBS3, SUPT20HL2, MYO5B, RP11-209A2.1, LRRC1, NAT1, CD2AP, EFCAB14, TMOD3, MPP7, COQ2, TPMT, GNAQ, RP11-290H9.2,
SLC9A2, CRYBG1, RP11-541E12.1, KLF3, KCNJ16, PTBP3, RP11-846F4.6, FAM76A, SNX9, UST, BCKDHB, OTULINL, RPL23AP86, RPL37AP1, CMTM4, FARP2, ZNF736P9Y, HNRNPA1P36, AP3B1, KDM1B, ZDHHC3, ZNF566, PMS2P2, ABHD5, ESRP1,
GNE, CTD-2135J3.4, UBE2F-SCLY, MCU, DLG1, RAP2CP1, SNX13, RAB11FIP1, UTP14C, CLCN3, RFESD, HIGD2B, FAM47E-STBD1, HAPLN2, SLC35A3, ZNF816, PLS1, PTP4A2, IQGAP2, SACK1F, DAPK2, MOB3B, UGT8, LRRC66, LUZP1,
CIMIP2B, EGLN3, SLC35D1, ZNF260, ZNF33A, MYB, PLD1, FBXO34, CDS1, ITGB6, FAAP24, GPA33, ABCD3, ZNF587B, AC037459.4, AFTPH, FRG2C, SNX30, TEC, ULK2, STK24, CORO2A, DNAJC13, NPHS2, COP1,
MRAP2, NHLRC3, ABHD17AP6, MTF1, RP11-33O4.2, TLCD2, PPARA, RPL7P45, RP11-284B18.3, PREP, JOSD1, ARPIN-AP3S2, MUC20P1, ZNF324B, KCMF1, GALNT3, MS4A5, SERINC5, NKAPL, U91328.2, ODAD1, NBR1, DEPDC5, SECISBP2, PIK3CB,
HUS1, KANSL1L, PAQR8, KRT20, LHFPL2, SH3D19, GOLGA4, MFSD6, KTN1, PRRG4, PROCA1, OSBP, PLCH1, ABLIM1, CD24, TOMM40L, ARMH3, XK, CDH17, CTD-2102P23.1, SCO1, PRKAR2A, KCNAB3, ZSCAN29, BSPRY,
AC092881.1, RAB11FIP4, CDC42EP3P1, CTNNA1, CLMN, EMILIN3, ADPRM, EIF4E3, OR10V2P, AL133244.1, MAP3K15, RP11-211N8.3, LIPH, YIPF6, ME2, CASK, PHLPP2, LYSMD4, PARP4, SYTL2, RP11-369K16.1, KCNK6, OSBPL11, LNPK, PCDH1,
SYTL4, IL13RA1, RIN2, GPR82, AKR1B10, GPD2, SUOX, NTPCR, FAM117B, ZNF320, RPS26P6, RPL17P41, MAPK6, GPBP1L1, SLK, AAGAB, FAM131A, GRAMD4P7, MAPKAPK5, SACK1B, ZNF511-PRAP1, ZSCAN12, INTS6, KIAA1671, COX18,
SLC35B3, DEMA1, ARHGAP26, ZNF525, GALNT7, GU182352.1, NT5C2, CLINT1, HMGB1P41, CAP1, UBE3B, C4orf33, SPG11, ANKH, RP11-345J4.5, ATE1, SLC26A3, PANK1, CMAS, AFDN, ZNF160, PGGT1B, KB-1247B1.1, DSC2, GS1-531I17.3

Transcription factor: HOMEZ (homeobox and leucine zipper encoding)
